Phenotype: chemical compound accumulation: increased (phosphoinositide)
Species: Candida albicans SC5314
Database: Candida Genome Database phenotype annotations
Parent terms: is a chemical compound accumulation: increased

Genes whose perturbation gives this phenotype (1):
- IRS4 (Irs4p): null, homozygous diploid, classical genetics PMID:18957583
